Organism: Canis lupus familiaris
Source: Gene Ontology annotations
Aspect: biological process
Evidence codes: IEA electronic annotation; ISS sequence or structural similarity

Genes annotated directly (2):
- AQP1 (aquaporin 1): involved in, IEA
- GUCY1B1 (guanylate cyclase 1 soluble subunit beta 1): involved in, ISS

GO term: cellular response to nitric oxide
Any process that results in a change in state or activity of a cell (in terms of movement, secretion, enzyme production, gene expression, etc.) as a result of a nitric oxide stimulus.
Identifier: GO:0071732
Parent terms: is a response to nitric oxide; is a cellular response to oxygen-containing compound; is a cellular response to reactive nitrogen species
